Compound: NVP-CGM097
Species: Homo sapiens
Database: Probes & Drugs

Targets (4):
- CYP3A4 (cytochrome P450 family 3 subfamily A member 4): biochemical pActivity 4.77
- TP53 (tumor protein p53): biochemical pActivity 7.71
- MDM4 (MDM4 regulator of p53): biochemical pActivity 5.68
- MDM2 (MDM2 proto-oncogene): biochemical pActivity 7.71
